glycogen biosynthetic process
Candida parapsilosis CDC317, Gene Ontology annotations

The chemical reactions and pathways resulting in the formation of glycogen, a polydisperse, highly branched glucan composed of chains of D-glucose residues.

Identifier: GO:0005978
Synonyms: glycogen anabolism; glycogen biosynthesis; glycogen formation; glycogen synthesis
Parent terms: is a glycogen metabolic process; is a glucan biosynthetic process
Aspect: biological process
Evidence codes: IEA electronic annotation

Genes annotated directly (1):
- GDB1 (bifunctional 4-alpha-glucanotransferase/amylo-alpha-1,6-glucosidase): acts upstream of or within, IEA
